Organism: Homo sapiens
Source: Enrichr library Rummagene signatures
Set type: gene sets mined from supplementary tables of open-access papers
Resource: https://rummagene.com/

Labelled up (383):
CTSL, CAPG, DIAPH3, P3H4, COL4A2, KRT17, BRIP1, RMI2, CDC45, CCNE2, COMP, CEP55, HMGA2, KIF15, FBXO32, CHST6, S100A2, SAPCD2, TPM1, TNFAIP6, MXRA8, SMPX, LMNB2, KRT6C, FERMT1,
STK36, COL5A1, CENPK, TFCP2L1, CKAP2L, ZNF469, KNL1, GALNT9, CPNE7, CEACAM21, SULF1, LARP6, CA12, MMP7, MEX3B, TNNT1, SLC12A8, MKI67, POSTN, SLC16A3, PMEPA1, PTTG3P, RHOV, CDK1, BUB1,
COL13A1, SOX4, CORIN, GOLM1, LIMK1, KIAA1549, DBN1, WNT2, SPINK1, NPTX1, FAM78B, TTC39A, SLC4A3, MELK, CBR3, COL1A2, MATN3, NEK2, S100A11, FANCI, ABHD17C, TUBB3, H2AC4, SPINT1, TRIM59,
CDCA2, CALB2, ITGA3, NABP2, COL16A1, EGLN3, ALOX5, MMP11, CERCAM, RAB3B, TMEFF1, COL10A1, ABCA12, CEND1, CDKN2B, CCDC74B, C2CD4A, NOX4, HOXB2, EOGT, NTM, PYCR1, CENPN, RAB42, IGFL4,
CDKN2A, ETV1, MEX3A, TOP2A, PRC1, MMP14, S100A3, MISP, TRIP13, UBE2C, TDG, TSPAN15, KIF26B, GAL3ST1, DIO2, SPEG, F2R, CCNJL, ANXA2P2, TEDC2, PFKP, GINS1, LAMA1, KIF4A, BICD1,
GREM1, EPHA10, NPAS2, VDR, BACE2, LAMC2, ULBP1, ARSI, ITGA2, AGAP1, DCBLD2, TEAD2, KREMEN2, CHST3, GULP1, SMCO2, HTRA3, ADAM12, PDZK1IP1, SLC7A11, TGFBR1, CABYR, KCND2, FGD6, PKD2L1,
CEACAM20, MORN4, MND1, PADI2, CENPO, GAS2L3, RACGAP1, PGM2L1, RIBC2, FOXF2, FGF1, MZT1, CCNB1, CST6, H2AC19, LAMB3, TMEM130, PODNL1, KDELR3, NFE2L3, OXTR, IGFL3, SPECC1, ARHGAP11A, SEMA4F,
TRIM6, TLDC2, MPZL1, ZWINT, FNDC1, RUNX1, ZSCAN20, CENPU, EGFL6, RHBDL2, GJB3, DKK1, PDLIM7, COL6A3, MCU, AP1S3, HOXB6, AHNAK2, KRT6B, CHEK1, PKM, ADAMTS12, CENPF, DNAJB13, TMEM132A,
CLTB, BMP8A, ANXA2, PPP1R14C, INHBA, MMP12, TANC2, BMP8B, FRMD5, RELL1, SMYD3, SRPX2, RECQL4, TSPO2, MBOAT2, PML, FHOD3, MCM2, FAM81A, CDH3, PHLDA2, VWA1, SLC6A8, ASTN2, DRC11,
ADGRG1, NMB, SGPP2, UBASH3B, PDPN, CENPM, PCDH7, BMAL2, SFN, EDARADD, NXPH4, LOXL2, SEMA3C, MNX1, CHRNA5, SPC25, KIF24, KIF14, HAS3, OIP5, SLC2A1, PTTG2, SPP1, ULBP2, EXTL1,
UBE2T, CHST5, CEP89, GPSM2, AZIN2, BUB1B, ELFN2, ARL9, KRT23, TWIST1, PPP1R14B, H2AC18, FOXM1, SRRM3, PAQR4, FAM241B, NECTIN4, HJURP, CCDC74A, GPX8, NUSAP1, MELTF, FAM171B, RIMKLA, PTGFRN,
CDT1, P4HA2, SLC30A6, FKBP10, TYMS, IL11, EFNA4, STRA6, CDCA8, SEZ6L2, PPEF1, AGRP, TESMIN, GTSE1, ASPM, IQGAP3, ANLN, BFSP1, STK39, CKLF, PIERCE2, H2AC8, SLC7A1, CXCL11, F2RL2,
GRAMD1A, ITGA11, ENO2, NALF2, ULBP3, ADAMTS14, NUF2, JPT1, PTTG1, DLGAP5, LEMD1, SPOCK1, TGFB2, EDIL3, PDZD2, TAFA5, CDCP1, COL1A1, ANO8, KIFC1, PTHLH, CDKN3, COL4A1, PITX1, TMSB15A,
IBSP, DDR1, E2F7, PLEK2, CENPA, TK1, ANKRD22, SPC24, PCDHB2, CTSV, LYPD1, PTK7, KIF23, RRM2, CENPW, TREM2, NSD2, STC2, ZBTB41, OSBPL3, MCM4, KRT14, ARMC9, TROAP, TRIM46,
CRMP1, GAL3ST4, SKA3, PCLAF, FAP, GJA1, DCTN5, WDHD1, IRX3, H1-5, VCAN, CDCA5, KRT6A, SFRP4, MSANTD3-TMEFF1, PSMC3IP, MYOF, UHRF1, KIF4B, SPTBN5, PLAU, KIF3C, IGFL2, HELLS, PLP2,
S100A6, UBD, PRELID3A, LRATD1, MNMIP1, RAD51AP1, SPOCD1, CCNO

Set: PMC7136968-EMMM-12-e11466-s004.xlsx-GeneSets-Tumor Up - Liver Cancer Stroma - GSE45001
Study: PMC7136968, GSE45001
